Relations of Homo sapiens IRAK4 in curated interaction databases, through Pathway Commons

IRAK4 interacts with AGER (IntAct) [PMID 21829704]; ALDH5A1 (IntAct/BioGRID) [PMID 32707033]; ARNT (IntAct/BioGRID) [PMID 21988832]; CSTB (IntAct/BioGRID) [PMID 32707033]; DDX39A (BioGRID) [PMID 32393512]; EIF4EBP1 (BioGRID) [PMID 15927069]; GTF2H2 (BioGRID) [PMID 35831314]; GTF2H2C (BioGRID) [PMID 35831314]; GTF2H2C_2 (BioGRID) [PMID 35831314]; H1-1 (BioGRID) [PMID 15927069]; H1-2 (BioGRID) [PMID 15927069]; H1-3 (BioGRID) [PMID 15927069]; H1-4 (BioGRID) [PMID 15927069]; H1-5 (BioGRID) [PMID 15927069]; H1-6 (BioGRID) [PMID 15927069]; HPCA (BioGRID) [PMID 36736316]; HPCAL1 (BioGRID) [PMID 36736316]; IKBKG (BioGRID) [PMID 23986494]; IL1R1 (BioGRID) [PMID 12609980]; IL1RL1 (IntAct/BioGRID) [PMID 16286016]; IL36RN (IntAct/BioGRID) [PMID 32296183]; IRAK1 (IntAct/BioGRID/HPRD) [PMID 11960013, 12538665, 12860405, 16024789, 16951688, 17276401 and 6 more]; IRAK2 (IntAct/DIP/BioGRID) [PMID 20485341, 21903422]; IRAK3 (BioGRID) [PMID 21903422]; KIF11 (IntAct/BioGRID) [PMID 26496610].
IRAK4 interacts with LGALS7 (IntAct) [PMID 32707033]; LGALS7B (IntAct) [PMID 32707033]; LTN1 (BioGRID) [PMID 35831314]; MBP (BioGRID) [PMID 15927069]; MYD88 (IntAct/DIP/BioGRID/HPRD) [PMID 11960013, 12538665, 12860405, 17548806, 18221795, 20485341 and 9 more]; PELI1 (IntAct/DIP/BioGRID/HPRD) [PMID 12496252, 16951688, 17675297, 17997719, 19264966, 21204785 and 2 more]; PELI2 (BIND/IntAct/BioGRID/HPRD) [PMID 12860405, 17675297]; PELI3 (BioGRID/HPRD) [PMID 17675297]; PRMT5 (IntAct/BioGRID) [PMID 32707033]; RNF152 (BioGRID) [PMID 31930677]; SASH1 (BioGRID) [PMID 23776175]; SERPINB3 (IntAct/BioGRID) [PMID 32707033]; TBPL1 (IntAct/HPRD) [PMID 16169070]; TFAP2C (BioGRID) [PMID 35831314]; TICAM2 (HPRD) [PMID 12721283]; TIRAP (IntAct/BioGRID) [PMID 18221795, 21903422]; TLR4 (IntAct/BioGRID) [PMID 21220427, 21829704]; TNFRSF13B (IntAct/BioGRID) [PMID 20676093]; TRAF6 (BioGRID/HPRD) [PMID 11960013, 12496252, 23381138]; TRIM7 (IntAct/BioGRID) [PMID 32296183]; VSIG8 (IntAct/BioGRID) [PMID 28514442, 33961781]; ZNF597 (IntAct/BioGRID) [PMID 32296183].
IRAK4 is in a complex with IRAK1 (CORUM) [PMID 12217523, 12496252, 12620219]; PELI1 (CORUM) [PMID 12496252]; TRAF6 (CORUM) [PMID 12217523, 12496252, 12620219].